Organism: Homo sapiens
Source: Enrichr library Rummagene signatures
Set type: gene sets mined from supplementary tables of open-access papers
Resource: https://rummagene.com/

Labelled down (102):
- ADAMTS6 (ADAM metallopeptidase with thrombospondin type 1 motif 6)
- ADAMTSL4 (ADAMTS like 4)
- ADGRB1 (adhesion G protein-coupled receptor B1)
- AJAP1 (adherens junctions associated protein 1)
- ALPK2 (alpha kinase 2)
- AOX1 (aldehyde oxidase 1)
- APBB1IP (amyloid beta precursor protein binding family B member 1 interacting protein)
- APLP2 (amyloid beta precursor like protein 2)
- ARC (activity regulated cytoskeleton associated protein)
- ARHGAP22 (Rho GTPase activating protein 22)
- BCL11B (BCL11 transcription factor B)
- BDKRB1 (bradykinin receptor B1)
- BDNF (brain derived neurotrophic factor)
- BEX1 (brain expressed X-linked 1)
- BEX2 (brain expressed X-linked 2)
- BIRC3 (baculoviral IAP repeat containing 3)
- BMAL2 (basic helix-loop-helix ARNT like 2)
- CACNA2D4 (calcium voltage-gated channel auxiliary subunit alpha2delta 4)
- CCDC80 (coiled-coil domain containing 80)
- CDA (cytidine deaminase)
- CDH18 (cadherin 18)
- CHST7 (carbohydrate sulfotransferase 7)
- CITED2 (Cbp/p300 interacting transactivator with ED-rich tail 2)
- DGKD (diacylglycerol kinase delta)
- DNAH11 (dynein axonemal heavy chain 11)
- DNAJB5 (DnaJ heat shock protein family (Hsp40) member B5)
- DRP2 (dystrophin related protein 2)
- DSE (dermatan sulfate epimerase)
- EBI3 (Epstein-Barr virus induced 3)
- ELMOD1 (ELMO domain containing 1)
- EPN1 (epsin 1)
- ESM1 (endothelial cell specific molecule 1)
- FAM167A (family with sequence similarity 167 member A)
- FAT4 (FAT atypical cadherin 4)
- FEZ2 (fasciculation and elongation protein zeta 2)
- FGF2 (fibroblast growth factor 2)
- FGF5 (fibroblast growth factor 5)
- FHAD1 (forkhead associated phosphopeptide binding domain 1)
- FJX1 (four-jointed box kinase 1)
- FLNC (filamin C)
- FMNL1 (formin like 1)
- FSTL3 (follistatin like 3)
- GALNT6 (polypeptide N-acetylgalactosaminyltransferase 6)
- GPR39 (G protein-coupled receptor 39)
- HDAC7 (histone deacetylase 7)
- HIC1 (HIC ZBTB transcriptional repressor 1)
- HS3ST3A1 (heparan sulfate-glucosamine 3-sulfotransferase 3A1)
- HS3ST3B1 (heparan sulfate-glucosamine 3-sulfotransferase 3B1)
- IL31RA (interleukin 31 receptor A)
- IL4I1 (interleukin 4 induced 1)
- KCNMA1 (potassium calcium-activated channel subfamily M alpha 1)
- MMP9 (matrix metallopeptidase 9)
- MSR1 (macrophage scavenger receptor 1)
- NAGS (N-acetylglutamate synthase)
- NETO1 (neuropilin and tolloid like 1)
- NKX6-1 (NK6 homeobox 1)
- NLRP3 (NLR family pyrin domain containing 3)
- NOSIP (nitric oxide synthase interacting protein)
- NTNG1 (netrin G1)
- PBX3 (PBX homeobox 3)
- PCDH11X (protocadherin 11 X-linked)
- PCDH11Y (protocadherin 11 Y-linked)
- PDCD1LG2 (programmed cell death 1 ligand 2)
- PLAGL1 (PLAG1 like zinc finger 1)
- PLIN3 (perilipin 3)
- POU2F2 (POU class 2 homeobox 2)
- PRDM8 (PR/SET domain 8)
- PTGIR (prostaglandin I2 receptor)
- PTPN22 (protein tyrosine phosphatase non-receptor type 22)
- PTX3 (pentraxin 3)
- QTGAL (queuosine-tRNA galactosyltransferase)
- RASA1 (RAS p21 protein activator 1)
- RGMB (repulsive guidance molecule BMP co-receptor b)
- RGS4 (regulator of G protein signaling 4)
- RIC8A (RIC8 guanine nucleotide exchange factor A)
- ROBO4 (roundabout guidance receptor 4)
- S1PR1 (sphingosine-1-phosphate receptor 1)
- SERPINB2 (serpin family B member 2)
- SERPINB7 (serpin family B member 7)
- SERPINE1 (serpin family E member 1)
- SIGLEC15 (sialic acid binding Ig like lectin 15)
- SMURF2 (SMAD specific E3 ubiquitin protein ligase 2)
- SPEG (striated muscle enriched protein kinase)
- SPOCD1 (SPOC domain containing 1)
- SPRED3 (sprouty related EVH1 domain containing 3)
- SYTL3 (synaptotagmin like 3)
- TAFA2 (TAFA chemokine like family member 2)
- TCF4 (transcription factor 4)
- TFPI (tissue factor pathway inhibitor)
- TMEM200A (transmembrane protein 200A)
- TMPRSS15 (transmembrane serine protease 15)
- TNIP3 (TNFAIP3 interacting protein 3)
- TRIM55 (tripartite motif containing 55)
- TRPC4 (transient receptor potential cation channel subfamily C member 4)
- ULBP1 (UL16 binding protein 1)
- ULBP2 (UL16 binding protein 2)
- ULBP3 (UL16 binding protein 3)
- VCL (vinculin)
- VGLL3 (vestigial like family member 3)
- VNN1 (vanin 1)
- WNT5B (Wnt family member 5B)
- ZNF804A (zinc finger protein 804A)

Gene set: PMC9545041-PCMR-35-517-s005.xlsx-WGCNA modules-Down Green
Study: PMC9545041
